DDX24
Homo sapiens, miEAA, NPInter mature

microRNAs (36):
hsa-miR-1297, hsa-miR-141-3p, hsa-miR-143-3p, hsa-miR-19a-3p, hsa-miR-19b-1-5p, hsa-miR-19b-2-5p, hsa-miR-200a-3p, hsa-miR-203a-3p, hsa-miR-2053, hsa-miR-20a-3p, hsa-miR-26a-2-3p, hsa-miR-26b-3p, hsa-miR-302b-3p, hsa-miR-302d-3p, hsa-miR-30c-1-3p, hsa-miR-30c-2-3p, hsa-miR-3165, hsa-miR-3170, hsa-miR-32-3p, hsa-miR-320e, hsa-miR-33a-3p, hsa-miR-33b-3p, hsa-miR-4256, hsa-miR-4289, hsa-miR-450b-3p,
hsa-miR-505-3p, hsa-miR-551b-3p, hsa-miR-558, hsa-miR-561-3p, hsa-miR-591, hsa-miR-603, hsa-miR-744-3p, hsa-miR-769-3p, hsa-miR-888-3p, hsa-miR-92a-1-5p, hsa-miR-93-3p
